GO term: microtubule cytoskeleton organization
Species: Drosophila melanogaster
Database: Gene Ontology annotations
Description: A process that is carried out at the cellular level which results in the assembly, arrangement of constituent parts, or disassembly of cytoskeletal structures comprising microtubules and their associated proteins.
Identifier: GO:0000226
Synonyms: microtubule cytoskeleton organisation
Parent terms: is a cytoskeleton organization; is a microtubule-based process
Child terms with annotated genes: microtubule bundle formation (90); microtubule nucleation (29); spindle organization (136); establishment or maintenance of microtubule cytoskeleton polarity (40); microtubule organizing center organization (88); microtubule polymerization or depolymerization (41); cytoplasmic microtubule organization (31); microtubule anchoring (8); sperm aster formation (4); microtubule severing (6); establishment of spindle localization (39); microtubule cytoskeleton organization involved in establishment of planar polarity (3); microtubule cytoskeleton organization involved in mitosis (106)
Aspect: biological process
Further genes annotated only to more specific terms: 309
Evidence codes: IBA biological aspect of ancestor; IDA direct assay; IEA electronic annotation; IMP mutant phenotype; TAS traceable author statement

Genes annotated directly (26):
- Strip (Striatin interacting protein): involved in, IMP PMID:26644129
- betaTub65B (beta-Tubulin at 65B): involved in, IMP PMID:29084803; IBA
- sofe (sister of feo): involved in, IEA; IBA
- asp (abnormal spindle): involved in, IDA PMID:10073938
- ens (ensconsin): involved in, IEA; IBA
- Mob4 (MOB kinase activator 4): involved in, IMP PMID:20392941
- Patronin (patronin): involved in, IMP PMID:33263729
- ringer (ringmaker): involved in, IMP (part of axon extension involved in axon guidance) PMID:27422099; IMP PMID:31156389
- feo (fascetto): involved in, IEA; IBA
- Ank2 (Ankyrin 2): involved in, IMP PMID:18439405; IMP PMID:18439406
- mago (mago nashi): involved in, TAS PMID:9642168
- kat-60L1 (katanin p60-like 1): involved in, IMP PMID:33263729; IEA
- Tbcd (Tubulin-binding cofactor D): involved in, IMP PMID:25653356; IBA
- Dlic (Dynein light intermediate chain): involved in, IMP PMID:18758451; IBA
- Eb1 (Eb1): involved in, IDA PMID:21646401
- mts (microtubule star): involved in, IMP PMID:16957085
- tacc (transforming acidic coiled-coil protein): involved in, IMP PMID:10637228
- par-1 (par-1): involved in, IMP PMID:11231123; IMP PMID:12874119; IBA
- TER94 (Transitional endoplasmic reticulum 94): involved in, IMP PMID:10656772
- ssp2 (short spindle 2): involved in, IDA PMID:21646401
- sw (short wing): involved in, IMP PMID:18758451
- tau (tau): involved in, IMP PMID:24909306; IBA
- spas (spastin): involved in, IMP PMID:15562320; IMP PMID:20457764; IMP PMID:27605706
- tsu (tsunagi): involved in, IMP PMID:11691839
- futsch (futsch): involved in, IMP PMID:10839356; IMP PMID:25429138; IMP PMID:31156389; IEA; 1 more
- shot (short stop): involved in, IMP PMID:12842007; TAS PMID:12867052; IMP PMID:33112231

Genes annotated directly: involved in, IBA (37):
Acam alphaTub67C alphaTub84B alphaTub84D alphaTub85E Atat baz betaTub56D betaTub60D betaTub85D betaTub97EF Cam Cdc14 CG11638 CG13526 CG13898 CG14043 CG17272 CG17493 CG17770 CG30378 CG31802 CG4511 CG5024 CG7794
DCX-EMAP dgt6 Eip63F-1 KP78a KP78b lky mlt Tbcc Tbce TTLL4A TTLL4B TTLL5

Genes annotated directly: involved in, IEA (10):
- CG42399 (uncharacterized protein)
- Grip84 (Gamma-tubulin ring protein 84)
- Mink (Mitotic spindle and nuclear protein)
- Grip75 (Grip75)
- chb (chromosome bows)
- t-Grip84 (testis-specific gamma-tubulin ring protein 84)
- Grip163 (Grip163)
- Grip128 (Grip128)
- Grip91 (Gamma-tubulin ring protein 91)
- Kat60 (Katanin 60)
